# microtubule nucleation by interphase microtubule organizing center

Organism: Rattus norvegicus
Source: Gene Ontology annotations
Aspect: biological process
Evidence codes: IBA biological aspect of ancestor

The 'de novo' formation of a microtubule by the interphase microtubule organizing center during interphase, the stage of cell cycle between successive rounds of chromosome segregation.

Genes annotated directly (1):
- Mzt1 (mitotic spindle organizing protein 1): involved in, IBA

Identifier: GO:0051415
Synonyms: IMTOC-mediated microtubule nucleation during interphase; interphase microtubule nucleation by interphase microtubule organising centre; interphase microtubule nucleation by interphase microtubule organizing center; interphase microtubule organizing center-mediated microtubule nucleation during interphase; microtubule nucleation during interphase by IMTOC; microtubule nucleation during interphase by interphase microtubule organizing center
Parent terms: is a microtubule nucleation by microtubule organizing center
